Organism: Candida tropicalis MYA-3404
Source: Gene Ontology annotations
Aspect: molecular function
Evidence codes: IEA electronic annotation

Genes annotated directly (1):
- FAD2 (Fad2p): enables, IEA

GO term: acyl-lipid Delta(12)-acetylenase activity
Catalysis of the reaction: (9Z,12Z)-octadecadienoyl-containing glycerolipid + 2 Fe(II)-[cytochrome b5] + 2 H+ + O2 = a (9Z)-octadec-9-en-12-ynoyl-containing glycerolipid + 2 Fe(III)-[cytochrome b5] + 2 H2O.
Identifier: GO:0016720
Synonyms: D12-fatty acid dehydrogenase activity; Delta12 fatty acid acetylenase; linoleate delta-12-fatty acid acetylenase (desaturase) activity
Parent terms: is a oxidoreductase activity, acting on paired donors, with oxidation of a pair of donors resulting in the reduction of molecular oxygen to two molecules of water
